Organism: Homo sapiens
Source: ChEA3 tissue library, brain
Content: genes co-expressed with the factor in samples of this tissue

Co-expressed genes (300):
ALDOC, GRIN2C, TUBB4A, SPOCK2, NFIX, MTSS2, NDRG2, WBP2, GRM4, ABTB1, CBX7, TNXB, SPOCK1, TLE2, ATP1B2, CRYAB, GABRD, GABRA6, IQSEC3, NXPH3, KLF9, DNAJB2, DAB2IP, NPTX1, LMAN1L,
PPFIA4, CTSF, SCN1B, PPP2R5B, PHYHIP, CAMKK2, FAIM2, ATP1A1, CBLN3, MAPK8IP3, MINK1, ZFYVE28, ITPKB, KLC2, SLC12A5, NR1D1, ABLIM1, ATP6V1G2, TLE5, THRA, NDRG4, ENO2, GPRC5B, ITM2B, MT-ND4L,
FAM107A, SYNGR1, TOM1L2, MT-ND2, ABCA2, SEMA3G, PDIA2, TEF, MCF2L, GOLGA7B, KCNC3, CDH22, LCN8, KCNC1, TPCN1, RP5-1187M17.10, IGSF8, KCTD2, TMEM151B, CPLX2, CNTNAP1, HID1, SEPTIN4, RHOB, CAMTA2,
CHGB, CAMK2B, PKD1, GRAMD1B, SLC8A2, SLC22A31, ADAM11, SIRPA, APBB1, FAT2, SH3GL2, IL16, NDRG1, SPTB, TMCC2, LGI3, CKMT1B, ARHGAP23, AGT, GABBR1, NIPAL3, KCNK9, PRRT2, FAM131B, STX1B,
PLEKHB1, STXBP1, KCNK1, ATN1, GAS7, ZBTB4, CLIP3, KCNJ9, GNG13, CLSTN1, TIAM1, PTK2B, SUN2, KNDC1, NRXN2, CHRD, SCAMP5, NCDN, WSCD2, GRINA, CHN2, HR, KIAA0513, RGS11, CRTC1,
PTGDS, FKBP8, GPR162, CLSTN3, ITPK1, MAP4, MEF2D, PIP5K1C, SCN4B, AJM1, GNAO1, TMEM59L, AHCYL1, TMEM63C, EEF1A2, ATP6V0E2, PACSIN1, ARHGEF25, TPPP, IQSEC2, CLU, MGLL, ATP1A3, PRNP, SLC6A1,
OGDHL, SLC22A17, LMTK1, PRR35, SHISA4, RASGRF1, GDI1, SNAP91, PSD2, GALNT9, GRK2, KIFC2, NISCH, PVALB, APLP1, TNFSF12, PLK5, LYNX1, CADM3, MAPK8IP2, TNK2, CDK18, ABLIM3, MAPRE3, SLC6A17,
YPEL3, HTR5A, COBL, MT-ND3, DLG4, CSRP1, CRY2, KCND2, ANKH, DMTN, DTNA, SLC6A7, HSPB8, DNM1, SRCIN1, MICAL2, CLDN9, NAPA, RNF112, SHISA8, KIF1A, PRRT1, HPCAL1, NACC2, TNS2,
RPH3A, RASD1, SPRYD3, MLLT6, SKI, CPE, GALNT15, ITM2C, NFIC, AIFM3, FXYD1, PRKCZ, BIN1, FBXO41, JADE2, SYN1, HCN2, ASPNAT, CPLX1, FBXO44, JPH4, UNC5A, CEND1, PLCH2, SYT2,
ATP1A2, SEPTIN8, ST6GALNAC6, FOXO4, ADORA1, MADD, MAOB, TP53INP2, BHLHE41, CA4, TOLLIP, CSDC2, KRT31, MT-ND1, DIRAS2, PLCXD3, MAPK8IP1, CIC, RUSC2, SLC17A7, SELENOP, CLIP2, RBFOX3, JPH3, EPDR1,
MYRF, YPEL4, ZER1, MDGA1, AC255361.1, KCNAB2, DKK3, TSPAN9, CALN1, SNCB, BRSK1, SSH3, DOC2B, SCN2B, MAN2A2, IQSEC1, PLEKHM2, SNPH, INPP5J, NEURL1, RAP1GAP2, CRHR1, PPP1R16B, KIF5A, PSAP,
PEA15, FGF1, ACAP3, ABCC8, EPB41L1, AP002530.2, PPP1R9B, TUBA4A, ATP6AP1, GNG7, FBXO31, RAB3A, RAB11FIP5, GLUL, RUNDC3A, S100B, NHERF2, APOD, PCDHGC3, MTCL2, ATP2B2, KCNJ10, TSC22D4, AC000078.5, B4GALNT1

Transcription factor: BCL6 (BCL6 transcription repressor)
